Relations of Homo sapiens RPS8 in MSigDB transcription factor motif sets, through Pathway Commons

RPS8 has its expression controlled by PAX3; SMAD4; TCF3; YY1.